# BAZEDOXIFENE

Organism: Homo sapiens
Source: DGIdb

Targets (4):
- ESR1 (estrogen receptor 1): inhibitor; GuideToPharmacology, TTD, TdgClinicalTrial
- ESR2 (estrogen receptor 2): inhibitor; GuideToPharmacology, TdgClinicalTrial
- IL6R (interleukin 6 receptor): DTC
- IL6ST (interleukin 6 cytokine family signal transducer): DTC
